Organism: Danio rerio
Source: Gene Ontology annotations
Aspect: biological process
Evidence codes: IGI genetic interaction; IMP mutant phenotype

Genes annotated directly (2):
- csf1ra (colony stimulating factor 1 receptor, a): acts upstream of or within, IGI with ZFIN:ZDB-GENO-200521-22 PMID:31932352; IMP PMID:31932352
- csf1rb (colony stimulating factor 1 receptor, b): acts upstream of or within, IGI with ZFIN:ZDB-GENO-200521-22 PMID:31932352; IMP PMID:31932352

Further genes annotated to more specific terms (1):
fbxw7

GO term: regulation of osteoclast development
Any process that modulates the frequency, rate or extent of osteoclast development.
Identifier: GO:2001204
Synonyms: regulation of osteoclast cell development
Parent terms: is a regulation of hemopoiesis
Regulates: regulates osteoclast development
Child terms with annotated genes: negative regulation of osteoclast development (1)
